Organism: Drosophila melanogaster
Source: Alliance of Genome Resources curated wild-type expression

Genes expressed here (1):
- exex (extra-extra): (third instar larval stage, in situ reporter) PMID:27168166

Structure: larval VO3 motor neuron
Motor neuron that innervates the ventral oblique muscle 3 (muscle 28). A muscle named VO3 is present in each of segments T1 to A7 (Bate, 1993). It fasciculates with the intersegmental nerve (ISNb) and has its soma in the segment anterior to the muscle it innervates (Kohsaka et al., 2012).
Identifier: FBbt:00110282
Synonyms: MN-VO3 neuron; MN28-Ib
Parent terms: is a type Ib motor neuron; is a larval internal muscle motor neuron
